GO term: SMAD binding
Species: Drosophila melanogaster
Database: Gene Ontology annotations
Description: Binding to a SMAD signaling protein.
Identifier: GO:0046332
Parent terms: is a protein binding
Child terms with annotated genes: co-SMAD binding (4); I-SMAD binding (6)
Aspect: molecular function
Evidence codes: IBA biological aspect of ancestor; IEA electronic annotation; IPI physical interaction

Genes annotated directly (4):
- eIF4A (eukaryotic translation initiation factor 4A): enables, IPI with Mad (part of positive regulation of proteasomal ubiquitin-dependent protein catabolic process; part of negative regulation of BMP signaling pathway) PMID:17115029
- fuss (fussel): enables, IEA; IBA
- sax (saxophone): enables, IBA
- Snoo (Sno oncogene): enables, IEA; IBA

Further genes annotated to more specific terms (5):
Dad Mad Med Smox tkv
